GO term: response to starvation
Species: Candidozyma auris
Database: Gene Ontology annotations
Description: Any process that results in a change in state or activity of a cell or an organism (in terms of movement, secretion, enzyme production, gene expression, etc.) as a result of a starvation stimulus, deprivation of nourishment.
Identifier: GO:0042594
Parent terms: is a response to stress; is a response to nutrient levels
Child terms with annotated genes: cellular response to starvation (7); response to metal ion starvation (1)
Aspect: biological process
Evidence codes: IMP mutant phenotype

Genes annotated directly (2):
- BCY1 (cAMP-dependent protein kinase regulatory subunit BCY1): acts upstream of or within, IMP PMID:37671881
- PDE2 (3',5'-cyclic-nucleotide phosphodiesterase PDE2): acts upstream of or within, IMP PMID:37671881

Further genes annotated to more specific terms (7):
- B9J08_005163
- B9J08_003281
- B9J08_003966
- B9J08_000418
- B9J08_002785
- B9J08_003611
- B9J08_001183
